# TG(16:0/18:0/20:2n6)

Organism: Homo sapiens
Source: Harmonizome dataset HMDB Metabolites of Enzymes
Set type: metabolite
Association: protein-metabolite associations by manual literature curation
Measurement: association by literature curation

Genes (34):
APOA1, APOA4, APOA5, APOB, APOC3, APOE, CD36, CEL, CES1, CETP, CPT1A, CPT1B, CPT2, DGAT1, DGAT2, LIPA, LIPC, LIPE, LIPF, LIPG, LPL, MGLL, MOGAT1, MOGAT2, MOGAT3,
MTTP, P4HB, PLB1, PNLIP, PNLIPRP1, PNLIPRP2, PNPLA3, PNPLA4, SLC27A1

Link: http://www.hmdb.ca/metabolites/HMDB43928
